Organism: Homo sapiens
Source: miEAA, miRTarBase mature

microRNAs (20):
hsa-let-7a-5p, hsa-miR-106a-5p, hsa-miR-106b-5p, hsa-miR-10a-5p, hsa-miR-141-3p, hsa-miR-17-5p, hsa-miR-200a-3p, hsa-miR-20a-5p, hsa-miR-20b-5p, hsa-miR-218-5p, hsa-miR-3609, hsa-miR-4796-3p, hsa-miR-519d-3p, hsa-miR-526b-3p, hsa-miR-548ah-5p, hsa-miR-7-1-3p, hsa-miR-7-2-3p, hsa-miR-877-5p, hsa-miR-93-3p, hsa-miR-93-5p

microRNA set: KIAA1147
